Organism: Homo sapiens
Source: Harmonizome dataset GO Biological Process Annotations
Set type: biological process
Association: gene-biological process associations from curated gene annotations
Measurement: association by literature curation

Genes (8):
BCL2L1, RNF34, GCG, FZD3, PAK2, CIDEA, DFFA, RFFL

Gene list: negative regulation of execution phase of apoptosis
Any process that stops, prevents or reduces the frequency, rate or extent of execution phase of apoptosis. (Gene Ontology, GO_1900118)
Link: http://amigo.geneontology.org/amigo/term/GO:1900118
